congenital fibrosis of the extraocular muscles 2
Homo sapiens, Alliance of Genome Resources disease annotations

A congenital fibrosis of the extraocular muscles that is characterized by bilateral ptosis and restrictive ophthalmoplegia with the globes fixed in extreme abduction (exotropia) and that has material basis in homozygous mutation in the ARIX gene on chromosome 11q13.

Identifier: DOID:0081016
Synonyms: CFEOM2; congenital fibrosis of extraocular muscles 2; FEOM2 LOCUS
Parent terms: is a autosomal recessive disease; is a ptosis; is a congenital fibrosis of the extraocular muscles; is a Hereditary Eye Diseases
Evidence codes: IAGP association of genotype and phenotype

Associated genes (1):
- PHOX2A (paired like homeobox 2A): implicated, IAGP
